# CEBPA (CCAAT enhancer binding protein alpha)

Organism: Homo sapiens
Source: ChEA3 tissue library, colon
Content: genes co-expressed with the factor in samples of this tissue

Co-expressed genes (300):
CLDN3 SLC39A5 TST ACADS KLC4 AMN GPT HDHD3 PLEKHJ1 ELF3 SACK1E PGAP3 RFLNA MPST IMPA2 ESRRA PPP1R1B LDHD TTC38 TMEM54 TPRN CDC42EP5 PRR15 SLC67A1 IHH
C2orf72 CDX1 ASL STARD10 HADH HSD11B2 BDH1 MAPK13 STAP2 OSBPL7 MCRIP2 CC2D1A FCSK COX5A FOXA3 URAD AIFM3 NOXA1 ZBTB7B TJP3 BICDL2 PPP1R14D RAB25 CACFD1 PLEKHG6
CISD3 COXFA4L3 LGALS4 EPHA10 MPC2 ESRP2 IL17RE RAPGEFL1 RASSF7 TRPM4 HACL2 TMEM82 YBX2 CAMSAP3 MIGA2 ETHE1 USH1C ATG4D PWWP2B ALKBH7 EPS8L3 HSD17B8 DECR1 LLGL2 ZNF703
FXYD3 CDC50B CRACR2B GSTK1 MMP15 MISP RILP EPHX2 DNPEP PHETA1 PHYH GALM ARRDC1 PXMP2 TMEM141 SLC35D2 CAPN5 INAVA NBL1 SEPHS2 CHMP4B RASL11A MAPK3 MPND DGAT1
DQX1 CES3 PRKAB1 AOC1 PTK6 CPTP TSPAN15 CKMT1A MGAT4B VILL GMDS MIR1199 NRARP GBA2 GRTP1 ST14 ZFYVE27 TMEM184A ANXA11 SLC44A4 FAM234A ECH1 CLDN7 RPS6KA1 BAIAP2L2
SUCLG2 SEMA4G ARHGEF16 NAPRT ARHGEF10L PFKL KCNQ1 PKDCC VSIG2 EYA2 AKR7A3 C6orf136 UQCRFS1 SPATA2 NR2F6 CKMT1B SH2B1 MVP CMBL ARHGAP27 RAB40C CWH43 CORO1B SHROOM1 DGKQ
VDR HNF4A HNF1B LPCAT3 PIGZ PROM2 ANKRD9 ABR GIPC1 PGLS TMCO4 SDC1 NT5C APOBR PGM1 SLC33A2 COMTD1 GPRC5C ADH1C KLF4 BLOC1S1 PLEKHA6 MICALL2 CYP27A1 TTC22
NDUFV1 SPHK2 NHSL3 GNA11 SMPD3 OVOL2 DGCR2 AC009014.3 TP53I3 FCGRT DHRS11 RER1 GATA6 PPP1R16A ENGASE ACO2 LGALS9 ENTPD6 ADAP1 TMC4 B3GNT3 HNMT PRADC1 CRYL1 SRI
EPN3 DOK4 RNPEP MINK1 CLDN4 PRR5L SOWAHB PYCARD KIF12 PLCD1 PRSS8 ABHD17C VPS28 HNF1A CHP2 INPP5J CBLC MMP28 ANO10 B3GALT4 ACADVL D2HGDH RUSF1 WWP2 ERN2
CLRN3 SPINT2 EXOC3L4 FASTK GRAMD4 CLCN2 CHPT1 PNKD MAMDC4 SLCO2B1 GORASP1 GUCY2C TCEA3 GAK TMEM45B ARHGAP44 VPS51 SLC35C1 ERBB2 B4GALNT3 ARSA CNNM4 CHCHD10 KLK1 TPSG1
MSRB2 BAG1 AKAP1 FUT3 COX4I1 AGR3 CGN SERINC2 INF2 TNFSF13 COX5B TMEM125 GUCD1 TMEM164 ADCY6 ARSL GDPD3 CA12 ECHDC2 LGALS9C ZNF787 VIPR1 NDUFC2 ZNF219 ALAD
DDT SULT1A1 SCRN2 MGST3 CLDN23 TNFRSF14 SRC SIRT6 CLTB GSDMD NGEF ACAA1 FUT6 ITPKA FAM3A DCAF11 ACAD10 HMGCL RIPK3 TRIM15 PPCS NEU4 SPMIP4 NUDT16L1 RHOT2
